Transcription factor: ZNF239 (zinc finger protein 239)
Species: Homo sapiens
Database: ChEA3 tissue library, cervix
Content: genes co-expressed with the factor in samples of this tissue

Co-expressed genes (300):
POGK ZNF202 POLR1B TSR1 CEBPG YY2 ZNF740 XPOT TRIT1 ZBTB24 MKS1 ZNF507 ZSCAN29 GNL3 ZNF770 AUNIP TCERG1 IL17RB TXLNG GEMIN5 GCFC2 MLH3 PRMT3 RP11-114F3.5 WDR35
TOM1L1 ZNF398 DDX31 AK2 SFPQ CPSF7 DUSP5P1 PUS7 PTCD2 XPO5 TADA1 HEATR1 CCNJ CHML FAN1 PMS2 TSEN2 MBLAC2 RABEP1 AC004967.7 AMER1 ZNF311 NFXL1 RP4-800G7.3 CDC7
ZFP62 OTUD3 DHX15 WDR75 WDR43 LARS1 CNTF SRSF1 RP11-564D11.3 DCLRE1A CPSF6 SLC10A5 INHBC SLC46A1 ZNF691 ZNF343 IARS1 ZNF473 SLC35G1 AC064850.4 DKC1 WDR3 KIAA0753 KIF15 TRIM27
HMGN1 TIMCC SLC38A1 TASOR2 PPAT RP11-175P13.3 NEU3 KLHL23 NUP153 SPIN3 UTP25 SFXN4 XPO6 MARS2 ANKRD61 MTRR NUP107 OR7E128P METTL3 LRPPRC TTC12 COX11 BRCA1 GARS1 AHCTF1
NSMCE4A RAB6B NIPA1 CSGALNACT1 TERT AC005363.9 NADK2 SETD6 DDI2 RRP1B PARP6 RP11-210N13.1 QSER1 EXOG DHX33 PTP4A1 RMP64 SPIN2B UBE2G2 NOP2 CCNT1 RP11-30L15.4 ASB14 CDCA7 PDCD2
RBAK TMEM253 TCFL5 GTPBP2 GPATCH4 ZC3HAV1L TAMM41 CTA-246H3.11 CORT DDX42 SMYD2 GTF2H2C_2 HNRNPR HSPA9 RP11-390G14.1 XPO4 HEATR6 PHB1P9 CH17-258A22.4 TARBP1 ZNF621 ZBTB14 HOXC8 RP11-577H5.1 PJVK
SCML2 MARS1 CRYZP1 MRPS30 ZNF664 ACTR3B CTC-422A18.2 UBA5 ANAPC7 ZNF749 XBP1 ACSBG2 FANCI YBX3 RP5-1065J22.4 DIS3L DUS4L SRPK1 GTF3C4 RFXAP ACKR4 ZIC5 HNRNPU RFC4 TXNRD3
RANBP3L RCOR3 MACROH2A1 NLE1 MTX3 SLC25A36 SRSF2 PLEKHA8 RBM12 CYB5D1 ZNF146 RP13-15M17.1 ZKSCAN8 GART ZNF767P NR2C2 PVR ZNF48 EWSR1 NLN NUP88 ZNF852 CIAO1 NUDT13 RNF169
ERI2 TTI1 MRRF NASP MKRN2OS MYC KIF21A ATG16L1 EXO1 SENP1 RP11-290L1.4 PDE8B PALB2 NFRKB PTCD3 HEMK2 RP11-163E9.1 QRSL1P3 CTAGE7P CDC25A RP5-862P8.2 REV1 UMPS WWC2 OGT
GOLGA8B ZNF607 FBXL4 DDX21 MAT2A IGF2BP3 SLC7A6 ZNF300 WDCP PPRC1 FOXJ3 IGLV5-52 TTC13 DCAF1 ANAPC5 RBBP7 ZNF77 SPDYE3 RP11-562I5.2 B3GALNT2 TAS2R14 FNBP4 SCO1 NOL11 STC2
TLCD3A ZXDA NAE1 MBD4 ZBTB37 DNM1L HNRNPA2B1 PARN TTLL4 HSP90B2P USP13 TARS1 POTEF PDIK1L INO80 KLHL11 RP11-573D15.1 IQCB1 NSD1 DDX20 PDE8A KNTC1 DCAF8 ERFE DMD
PMS1 INTS14 SOCS5P4 JADE3 SLC38A2 LIN9 MCIDAS RP11-895M11.2 KIF23 U2SURP MAPDA POLE2 TNPO1 LINC02693 RP11-227D13.2 MCM3 TTC19 ZSCAN9 RP3-468K18.6 POLR2D GREB1L PAN2 RP11-325L12.5 TP53RK ZNF695
